Organism: Homo sapiens
Source: Harmonizome dataset PFOCR Pathway Figure Associations 2024
Set type: pathway
Association: protein-pathway associations extracted from figures in published literature
Measurement: association by literature curation

Genes (8):
AKT1, PDK2, AKT2, IGF1, IRS1, PDK1, PTEN, IST1

Gene set: PMC2815088__F4
The Hexosamine Signaling Pathway (Pathway Figure Optical Character Recognition, )
Study: PMC2815088
Link: https://pfocr.wikipathways.org/figures/PMC2815088__F4.html
